Major histocompatibility complex (MHC)
Therapeutic Target Database, discontinued target



Drugs by highest clinical status
Discontinued in Phase 2: Theradigm-HBV (modulator)
